Organism: Homo sapiens
Source: Enrichr library Tabula Sapiens
Set type: marker genes of a cell type
Resource: https://tabula-sapiens-portal.ds.czbiohub.org/

Genes (100):
RPL29, RPS14, RPL5, RPS25, CCL4, HLA-B, TMSB4X, CXCR4, RPS2, MT-ATP6, RPS6, NACA, MT-ND4L, TSC22D3, FTL, RPSA, NFKBIA, PTMA, RPL6, CCL5, FTH1, MT-ND3, RPL35A, RPL9, RPS4X,
MT-CYB, RPS7, RPL7A, RPS5, EIF1, RPL12, RPS24, RPS16, BTG1, RPLP1, RPS8, MT-CO1, RPL18, SARAF, TPT1, VIM, GAPDH, FAU, RPS13, RPS27, RPL32, IL32, HSPA8, MT-CO2, RPS19,
RPL34, RPS23, H3-3B, SRGN, ZFP36, RPS15A, HLA-A, RPL3, RPL28, RPS18, RPS28, RPLP0, RPS3, RPS9, PFN1, RPS21, RPL14, RPL37A, RPL13A, RPL11, RPL39, RACK1, ACTG1, JUND, EEF1A1,
RPS27A, IL7R, RPL41, FOS, TMSB10, CD69, RPS15, RPL30, RPL19, RPL37, RPS3A, S100A4, HLA-C, RPS29, RPLP2, RPL8, RPL21, DUSP2, RPL15, B2M, RPL36, MT-CO3, RPL10A, ZFP36L2, RPL18A

Set: Thymus-cd8-positive, Alpha-Beta Cytotoxic T Cell
